chr17 42494773 42514307
Homo sapiens, miEAA, miRBase Cluster precursor

microRNAs (2):
- hsa-mir-5010
- hsa-mir-548at
